Organism: Homo sapiens
Source: Enrichr library PFOCR Pathways 2023
Set type: genes read from a pathway figure of a published paper
Resource: https://pfocr.wikipathways.org/

Genes (9):
MTOR NRAS BRAF GNAQ BAD CDC42 NF1 PTEN MITF

Gene list: PMC4701046 F2
Study: PMC4701046
